Drugs and their targets in the Therapeutic Target Database (DSigDB)
Organism: Homo sapiens

CHEMBL443733: inhibitor of HCAR3, HCAR2
AGN-PC-00CR1H: inhibitor of HCAR3, HCAR2
1037792-44-1: drug s of HCAR3, HCAR2
DNC011130: inhibitor of HCAR3, HCAR2
ISONICOTINIC ACID: inhibitor of HCAR3, HCAR2
5-isopropyl-1H-pyrazole-3-carboxylic acid: inhibitor of HCAR3, HCAR2
AGN-PC-00CAVS: inhibitor of HCAR3, HCAR2
CHEMBL247317: inhibitor of HCAR3, HCAR2
CHEMBL394441: inhibitor of HCAR3, HCAR2
L-Pyroglutamic acid: inhibitor of HCRT, ANG, AMY2A
SB-649868: antagonist of HCRTR1; drug s of HCRTR1
UNII-9KCW39P2EI: antagonist of HCRTR1; drug s of HCRTR1
Suvorexant: inhibitor of HCRTR1, HCRTR2
CHEMBL216885: inhibitor of HDAC1
CHEMBL487962: inhibitor of HDAC1
SK-7041: inhibitor of HDAC1; drug s of HDAC1
CHEMBL116620: inhibitor of HDAC1
Azithromycin-N-benzyltriazolylhexahydroxamic Acid: inhibitor of HDAC1
Dacinostat: inhibitor of HDAC1; drug s of HDAC1
Panobinostat: inhibitor of HDAC1; drug s of HDAC1
chlamydocin: inhibitor of HDAC1; drug s of HDAC1
depudecin: inhibitor of HDAC2, HDAC1; drug s of HDAC1
trichostatin A: inhibitor of HDAC1
Belinostat: inhibitor of HDAC1; drug s of HDAC1
CHEMBL152543: inhibitor of HDAC1; drug s of HDAC1
Resminostat: inhibitor of HDAC1; drug s of HDAC1
Azithromycin-N-benzyltriazolylnonahydroxamic Acid: inhibitor of HDAC1
scriptaid: inhibitor of HDAC1; drug s of HDAC1
gymnochrome E: inhibitor of HDAC1
oxamflatin: inhibitor of HDAC1; drug s of HDAC1
RGFP-109: inhibitor of HDAC1; drug s of HDAC1
Azithromycin-N-benzyltriazolyloctahydroxamic Acid: inhibitor of HDAC1
CHEMBL217716: inhibitor of HDAC1
pyroxamide: inhibitor of HDAC1; drug s of HDAC1
SODIUM BUTYRATE: inhibitor of HDAC1; drug s of HDAC1
4SC202: inhibitor of HDAC1; drug s of HDAC1
n-(5-amino-9,10-dioxo-9,10-dihydroanthracen-1-yl)acetamide: inhibitor of HDAC1; drug s of HDAC1
Vorinostat: inhibitor of HDAC1; drug s of HDAC1
Desclasinose Azithromycinarylalkyl Hydroxamate: inhibitor of HDAC1
4-PHENYLBUTYRIC ACID: multitarget of HDAC1; inhibitor of HDAC1; drug s of HDAC1
